Gene set: Diphtheria
Species: Homo sapiens
Database: Harmonizome dataset DisGeNET Gene-Disease Associations
Description: A primary bacterial infectious disease that is characterized by sore throat, low fever, and an adherent membrane (a pseudomembrane) on the tonsils, pharynx, and/or nasal cavity. A milder form of diphtheria can be restricted to the skin. It is caused by Corynebacterium diphtheriae, an aerobic Gram-positive bacterium. Diphtheria toxin spreads through the bloodstream and can lead to potentially life-threatening complications that affect other organs of the body, such as the heart and kidneys. (Experimental Factor Ontology, EFO_0005549)
Link: https://www.disgenet.org/browser/0/1/0/C0012546
Set type: disease
Association: gene-disease associations curated from genetic association studies
Measurement: genetic association by data aggregation from genome-wide association and other genetic association studies

Genes (140):
ABCB6, ABL1, AFP, AGRP, ALB, ANK1, APOL1, APP, ATN1, ATP6V0B, BHLHE22, C4BPA, CARD14, CASP3, CASP8, CAV2, CCR2, CCR4, CD19, CD1D, CD207, CD274, CD40, CDKN2A, CLEC9A,
COL11A2, CSF1R, CSF2, CSF2RA, CSF3, CX3CR1, DMP1, DPH2, EEF2, EGF, EGFR, EHMT1, ENOSF1, ENPP3, EPX, F11, F2R, FADD, FARP2, FCGR1A, FEV, FGF2, FOXD1, FOXO1, FOXP3,
GCG, GCGR, GCNT1, GCNT7, GFAP, GH1, GLB1, GLP1R, GPI, GPT, GRP, GSTK1, HBEGF, HCRT, HDC, HPGDS, HSP90AA1, HSPA4, IFNA1, IFNA13, IGF2, IL13, IL2, IL2RA, IL3,
IL3RA, IL4, IL7, ISG20, ITGAM, ITGAX, ITIH4, JAK3, KLK3, KRT71, LGALS4, LGR5, LYZ, MAP6, MECP2, MMUT, MOG, MRC1, MSLN, MUC1, NFATC1, NOTCH1, NPHS1, NPHS2, NPY,
P4HB, PARP1, PAX3, PIK3CA, PLAUR, PLXNA3, POMC, PPIL1, PPP1R42, PRDX2, PRNP, PTN, PTPRC, RAD51, RAG1, RECQL4, SAGE1, SFTPC, SFXN1, SIGLEC1, SLC26A5, SLC35D3, SLCO6A1, SNCAIP, SST,
TAT, TBCA, TEK, TG, TNF, TOX, TP53, TRAF6, TSLP, TSPYL2, UCP1, VEGFA, XRCC2, ZBTB46, ZGLP1
